Disease: prolactinoma
Species: Xenopus tropicalis
Database: Alliance of Genome Resources disease annotations
Description: A pituitary adenoma which secretes PROLACTIN, leading to HYPERPROLACTINEMIA. Clinical manifestations include AMENORRHEA; GALACTORRHEA; IMPOTENCE; HEADACHE; visual disturbances; and CEREBROSPINAL FLUID RHINORRHEA.
Identifier: DOID:5394
Synonyms: lactotroph adenoma; lactotroph adenomas; Macroprolactinoma; macroprolactinomas; Microprolactinoma; microprolactinomas
Parent terms: is a functioning pituitary adenoma
Evidence codes: IEA electronic annotation

Associated genes (12):
- npy5r (neuropeptide Y receptor Y5): marker via orthology, IEA based on Npy5r (Rno)
- myc (MYC proto-oncogene, bHLH transcription factor): marker via orthology, IEA based on Myc (Rno)
- egfr (epidermal growth factor receptor): implicated via orthology, IEA based on EGFR (Hsa)
- cebpd (CCAAT enhancer binding protein delta): marker via orthology, IEA based on CEBPD (Hsa), Cebpd (Rno)
- prl (prolactin, gene 1): implicated via orthology, IEA based on Prl (Rno) | marker via orthology, IEA based on PRL (Hsa)
- hpgd (15-hydroxyprostaglandin dehydrogenase): marker via orthology, IEA based on HPGD (Hsa)
- LOC100497196 (prolactin): marker via orthology, IEA based on PRL (Hsa) | implicated via orthology, IEA based on Prl (Rno)
- bmp4 (bone morphogenetic protein 4): marker via orthology, IEA based on BMP4 (Hsa), Bmp4 (Rno)
- ptgs2 (prostaglandin-endoperoxide synthase 2): marker via orthology, IEA based on PTGS2 (Hsa)
- prl.2 (prolactin, gene 2): implicated via orthology, IEA based on Prl (Rno) | marker via orthology, IEA based on PRL (Hsa)
- LOC100498019 (prolactin): marker via orthology, IEA based on PRL (Hsa)
- men1 (menin 1): implicated via orthology, IEA based on Men1 (Mmu)
